GO term: thyroid hormone transport
Species: Rattus norvegicus
Database: Gene Ontology annotations
Description: The directed movement of thyroid hormone into, out of or within a cell, or between cells, by means of some agent such as a transporter or pore.
Identifier: GO:0070327
Parent terms: is a hormone transport
Aspect: biological process
Evidence codes: IBA biological aspect of ancestor; IDA direct assay; IEA electronic annotation; IMP mutant phenotype; ISO sequence orthology; ISS sequence or structural similarity

Genes annotated directly (14):
- Slco1c1 (solute carrier organic anion transporter family, member 1c1): involved in, ISS; ISO
- Abcc2 (ATP binding cassette subfamily C member 2): involved in, IMP PMID:19211616
- Slc16a10 (solute carrier family 16 member 10): acts upstream of or within, ISO | involved in, ISS; IBA; IEA; ISO
- Slc17a4 (solute carrier family 17, member 4): involved in, IEA
- Serpina7 (serpin family A member 7): involved in, ISO
- Slco1a5 (solute carrier organic anion transporter family, member 1A5): involved in, IEA
- Tubb1 (tubulin, beta 1 class VI): involved in, IEA; ISO
- Crym (crystallin, mu): involved in, ISO
- Slc7a8 (solute carrier family 7 member 8): involved in, ISS; IEA; ISO
- Slco6c1 (solute carrier organic anion transporter family, member 6c1): involved in, IDA PMID:12677006
- Slco4a1 (solute carrier organic anion transporter family, member 4a1): involved in, IEA
- Slc3a2 (solute carrier family 3 member 2): involved in, ISO
- Slc7a5 (solute carrier family 7 member 5): involved in, IEA; ISO
- Slc16a2 (solute carrier family 16 member 2): acts upstream of or within, ISO | involved in, ISS; IBA; ISO
